# Watermelon stomach

Organism: Homo sapiens
Source: Enrichr library Rare Diseases AutoRIF Gene Lists
Set type: genes associated with a disease
Resource: https://amp.pharm.mssm.edu/geneshot/

Genes (41):
ADAR ADO ANG APC APCS BAD BCR C2 CBLIF CCL2 CD34 CENPA CENPB CRP CTC1 DROSHA EPO ESD EXOSC10 EXOSC9 GAN GRP HGD HLA-DQA1 HP
ITGB3 KIN KY MAL MEN1 MTOR MVD NAGA NODAL PIAS1 PIP POR REN TLE5 TNF XRCC6
